HMDB Metabolites of Enzymes
Organism: Homo sapiens
Source: Harmonizome
Biomolecular interactions between metabolites and proteins, such as processing enzymes, curated from literature

## Miglustat
Genes: UGCG

## (3S)-2,3-epoxy-2,3-dihydrosqualene
Genes: LSS, SQLE

## Indapamide
Genes: CYP3A4, KCNE1, KCNQ1

## Campest-4-en-3-one
A 3-oxo steroid that has formula C28H46O. (Chemical Entities of Biological Interest Ontology, CHEBI_18534)
Genes: HSD3B7

## 2-Acetolactate
Genes: HACL2

## PG(18:2(9Z,12Z)/18:3(9Z,12Z,15Z))
Genes: LPGAT1

## CDP-DG(18:0/22:3(10Z,13Z,16Z))
Genes: CDIPT, CDS1, CDS2, PGS1

## Fenoterol
Genes: ADRB1, ADRB2, ADRB3

## Mazindol
Genes: SLC6A2, SLC6A3, SLC6A4

## Tirofiban
Genes: ITGA2B

## Fencamfamine
Genes: SLC6A3

## Topiramate
A hexose derivative that is 2,3:4,5-di-O-isopropylidene-beta-D-fructopyranose in which the hydroxy group has been converted to the corresponding sulfamate ester. It blocks voltage-dependent sodium channels and is used as an antiepileptic and for the prevention of migraine. (Chemical Entities of Biological Interest Ontology, CHEBI_63631)
Genes: CA2, CA4, CYP2C19, GABRA1, GRIK1, SCN1A

## Carmustine
Genes: CYP1A2, GSR

## Fosinopril
A phosphinate ester-containing N-acyl derivative of (4S)-cyclohexyl-L-proline. It is used for the treatment of hypertension and heart failure. A pro-drug, it is hydrolysed in vivo to the corresponding phosphininc acid, fosinoprilat, which is the active metabolite. (Chemical Entities of Biological Interest Ontology, CHEBI_5163)
Genes: ACE, SLC15A1, SLC15A2

## LysoPE(0:0/20:4(5Z,8Z,11Z,14Z))
Genes: ENPP2

## Benzatropine
Tropane in which a hydrogen at position 3 is substituted by a diphenylmethoxy group (endo-isomer). An acetylcholine receptor antagonist, it is used (particularly as its methanesulphonate salt) in the treatment of Parkinson's disease, and to reduce parkinsonism and akathisia side effects of antipsychotic treatments. (Chemical Entities of Biological Interest Ontology, CHEBI_3048)
Genes: CHRM1, CYP2C19, CYP2D6, HRH1, SLC6A3

## (25S)-3alpha,7alpha,12alpha-Trihydroxy-5beta-cholestan-26-oyl-CoA
A polyol that has formula C48H80N7O20P3S. (Chemical Entities of Biological Interest Ontology, CHEBI_81017)
Genes: ACOX2, AMACR

## LysoPE(20:3(11Z,14Z,17Z)/0:0)
Genes: ENPP2

## CL(18:2(9Z,12Z)/18:1(11Z)/18:1(11Z)/16:1(9Z))
Genes: APOH, CRLS1, LCLAT1

## Progabide
Genes: GABBR1, GABRA1

## Tubocurarine
Genes: ACHE, CHRNA2, HTR3A, SLC22A1

## LysoPE(24:0/0:0)
Genes: ENPP2

## 17a-Hydroxypregnenolone
Genes: CYP11A1, CYP17A1, CYP21A2, HSD3B1, HSD3B2

## Xylometazoline
Genes: ADRA1A, ADRA1B, ADRA1D, ADRA2A, ADRA2B, ADRA2C

## Farnesol
Genes: RDH16

## Tranexamic Acid
Genes: PLG

## Perindopril
An alpha-amino acid ester that is the ethyl ester of N-{(2S)-1-[(2S,3aS,7aS)-2-carboxyoctahydro-1H-indol-1-yl]-1-oxopropan-2-yl}-L-norvaline (Chemical Entities of Biological Interest Ontology, CHEBI_8024)
Genes: ABCB1, ACE, BCHE, SLC15A1, SLC15A2

## Pyrroline hydroxycarboxylic acid
Genes: ALDH4A1, PYCR1, PYCR2, PYCR3

## Triflupromazine
Genes: ABCB1, CHRM1, CHRM2, DRD1, DRD2, HTR2B

## Hydroxychloroquine
Genes: CYP2D6, TLR9

